dilated cardiomyopathy 1J
Mus musculus, Alliance of Genome Resources disease annotations

A dilated cardiomyopathy that has material basis in mutation in the EYA4 gene on chromosome 6q23.2.

Identifier: DOID:0110440
Synonyms: CMD1J; dilated cardiomyopathy with sensorineural hearing loss, autosomal dominant; neurosensory deafness with dilated cardiomyopathy; neurosensory hearing loss with dilated cardiomyopathy; sensorineural deafness with dilated cardiomyopathy; sensorineural hearing loss with dilated cardiomyopathy
Parent terms: is a monogenic disease; is a sensorineural hearing loss; is a dilated cardiomyopathy
Evidence codes: IEA electronic annotation

Associated genes (1):
- Eya4 (EYA transcriptional coactivator and phosphatase 4): implicated via orthology, IEA based on EYA4 (Hsa)
